# dynein complex

Organism: Candida dubliniensis CD36
Source: Gene Ontology annotations
Aspect: cellular component
Evidence codes: IEA electronic annotation

Any of several large complexes that contain two or three dynein heavy chains and several light chains, and have microtubule motor activity.

Genes annotated directly (2):
- CD36_16295 (dynein light chain): part of, IEA
- DYN1 (dynein heavy chain): part of, IEA

Identifier: GO:0030286
Parent terms: is a microtubule associated complex; is a catalytic complex
